# NAMODENOSON

Organism: Homo sapiens
Source: Probes & Drugs

Targets (4):
- ADORA1 (adenosine A1 receptor): biochemical pActivity 6.05
- ADORA2A (adenosine A2a receptor): biochemical pActivity 6.4
- ADORA3 (adenosine A3 receptor): biochemical pActivity 8.4
- SBMC: biochemical pActivity 5.6
